Organism: Homo sapiens
Source: ChEA3 tissue library, ovary
Content: genes co-expressed with the factor in samples of this tissue

Co-expressed genes (300):
RP4-673D20.4, LAMTOR3P2, RP11-562I5.1, ASB9, GOLGA8Q, PCDHA8, AC016691.2, ZXDB, RP11-430C7.2, RASGRP1, CBLN1, RP11-162A12.3, OR2A3P, ASS1P10, RP11-2H8.4, CTD-2331H12.5, RP3-355L5.3, AC078899.1, RP11-602M11.4, VDAC1P4, RP4-734P14.4, CDNF, CTC-344H19.6, ADAM3B, SLC22A3,
EMB, MICD, RP11-93H10.1, RP11-48L13.1, GRPR, FUT5, WIZP1, CEACAMP4, NUCLEOLINP2, CD46P1, SLC6A11, BPIFB9P, MS4A15, SPDYE12, REXO1L3P, OR11I1P, RP11-344P13.3, CXCR6, CCNJP1, GLULP5, RP11-335E14.1, MTCO1P46, RPRD1B, RP11-32B5.2, SIGLEC6,
CTC-448F2.6, OR13A1, PRAMEF32P, RPS12P27, RP11-473P24.2, RP11-615I2.3, SHMT1P1, RP11-700P18.2, KCNJ11, TGIF1P1, HSPD1P5, MAGEB6, RP11-1110J8.1, VPS35P1, SP1, RPL14P5, SLC5A11, AC004076.7, RBMXL2, AQP4, RPL7P40, KB-67B5.12, RPS2P45, PSMC1P7, GSTCD,
NR1D2, ZNF101P2, RP11-540B6.2, ADGRF3, RP11-511I11.2, PAXIP1, AC003080.4, RP11-386I14.2, REXO1L10P, SLC24A2, RPS2P4, SNX25P1, ZNF417, PRSS37, ZDHHC4P1, NDUFB5P1, GAPDHP52, HNRNPA1P5, HTR1DP1, RP11-809H16.3, AC006116.22, NAPB, XXBAC-B33L19.15, KRT18P62, VPS26C,
FAM217A, HMGN2P28, RP11-207F8.1, GYG1P1, TRBV7-7, ALG1L6P, RSU1P2, RP11-747H7.1, C17orf78, SIRPB3P, RGS17P1, RBBP8, SLU7, LIN54, PPP2R5E, RPL21P41, ATP10A, RP5-882O7.4, MAP10, AC003989.4, BAZ1B, AC009948.7, RPS6KA3, AC012512.1, RP11-501C14.7,
RP11-787P24.2, FEM1AP2, TMCC1P1, BOLA2P1, RP11-286H14.4, TRBVA, KLHL34, CTD-2302E22.1, MTND5P28, CTD-2544L4.1, ZNF736, NPM2, STPG4, PRELID2, OR1S1, CTD-3105H18.16, XPOTP1, RP11-420H19.2, SIN3A, PHB1P4, SYT14P1, FAM90A22, KLRC4, IGFBP5, ST13P20,
FRG2KP, RP11-795H16.2, PTMAP6, NMNAT1P5, TRBV5-2, RP11-497H16.8, FAM9B, POGLUT2P1, NHS, ZNF776, RP11-457K10.2, HMGB3P27, MTND1P29, OR13I1P, ITPRIPL2, AC098614.2, RPL22P11, WHAMM, MTCYBP22, UBE3C, RP11-293B20.2, RP11-346M5.1, SDCBPP1, RP11-185N2.1, RP11-71B7.1,
DGKI, RP11-271C24.3, GS1-388B5.1, CTD-2013N17.1, PABPC1P4, SUMO2P6, RP11-651P23.4, GS1-124K5.2, SMIM8, RP11-334E6.2, ZFP28, RP3-437C15.1, PARN, TRBV8-2, RP11-266K4.1, AC124944.4, ZSCAN22, CTD-2593A12.4, ZRSR2P1, RPL23AP81, RP11-357G3.2, RP11-694O4.1, SFRP1, RP11-573M3.3, RP11-420K14.3,
SCN7A, TGFBRAP1, RP11-281O15.7, RNF5P1, RP11-6L6.2, GFAP, ZNF700, RDH8, OR5H8, AC006427.2, KLHL36, MCUB, RP11-687F6.4, EDA, RP11-618P17.4, KLHL38, PDZD9, AC092798.2, RP11-351I21.7, MTAPP2, CERT1, CTD-2311B13.10, RP11-584P21.4, CTD-2012J19.1, SAV1,
GAN, ZFYVE9, FAM184A, HOMER1, AC005822.1, GOLPH3L, DNAJC17, OR5AP2, ZNF551, FRG2, AC007325.3, AC023491.1, CHML, NANOGP1, ZNF718, BTLA, PLA2R1, PHKA1P1, ZNF202, FKTN, PCDHA10, RP11-894J14.5, SLC39A9, DPPA2P4, AF146191.1,
RP11-535M15.2, LTV1P1, HSPE1P10, ACTG1P17, AC004945.1, LL0XNC01-131B10.2, BRAFP1, TMEM35A, NMD3P1, PRORY, AC005251.3, ZSWIM5, RP11-46A10.6, RARRES2P4, ADAM21, SPOCK2, CPQ, ARHGAP42P4, ZNF134, RP11-690C23.5, YBX1P10, HSPD1P9, IGHV1OR15-3, DTD2, RPL19P18,
MYO5BP1, NCBP1, ZNF304, PCF11, EEF2K, AMER3, MTX2, CFAP184, H4C15, ZNF25, IFNLR1, RELCH, C2orf69P2, IGIP, ACMSD, SPATA31E3P, PCDHGB6, RP11-365F18.6, LA16C-60G3.8, CCDC54, KLF12, POU3F3, RIMKLA, RPS6P2, SETP9

Transcription factor: ZXDA (zinc finger X-linked duplicated A)
